Organism: Mus musculus
Source: miEAA, NPInter mature

microRNAs (10):
mmu-miR-134-5p, mmu-miR-146a-5p, mmu-miR-146b-3p, mmu-miR-1928, mmu-miR-221-3p, mmu-miR-222-3p, mmu-miR-302c-3p, mmu-miR-376c-3p, mmu-miR-675-3p, mmu-miR-709

microRNA set: Kif24
